# HS863T

Organism: Homo sapiens
Source: Harmonizome dataset CCLE Cell Line Gene Mutation Profiles
Set type: cell line
Association: gene-cell line associations by mutation of gene in cell line
Measurement: gene mutation by hybrid capture sequencing

disease: Ewings sarcoma (Cell Line Ontology, CLO_0004166)

Genes (68):
TTN, HIF1A, NR1H2, ACACA, PIK3C2G, NEK3, FN1, ADGRG4, MAF, STK25, SLC14A1, ADAM28, RECQL4, EPHA6, BCL11A, GUCY2C, ALPK1, TRPS1, CNTN6, AKAP12, BRD2, ADAM17, CHD1, GRIA3, ETV1,
CTBP2, KLK7, PAX3, ITPR2, FLI1, NCAM1, ILK, NPR1, EP300, MAML3, ABCC3, HNF1A, PRKDC, HSP90B1, PAK6, MAP3K14, TNRC6B, PDGFRA, CIT, BRDT, LRP1, MUSK, NFATC1, PRKCD, RPS6KL1,
STK31, CDK11B, HERC2, MAML2, EPHA5, PCM1, TMEM123, PRKACG, MAP3K1, TEC, BIRC6, SPEN, INSRR, CLTCL1, EIF4E, LATS2, VEGFC, RIOK3
